Organism: Saccharomyces cerevisiae S288C
Source: Gene Ontology annotations
Aspect: biological process
Evidence codes: IEA electronic annotation; IMP mutant phenotype

Genes annotated directly (4):
- RTC2 (cationic amino acid transporter): involved in, IEA
- VSB1 (Vsb1p): acts upstream of or within, IMP (occurs in fungal-type vacuole membrane; has input arginine) PMID:32776922 | involved in, IMP (occurs in fungal-type vacuole membrane; has input arginine) PMID:32776922; IEA
- YPQ1 (cationic amino acid transporter): involved in, IEA
- YPQ2 (Ypq2p): acts upstream of or within, IMP (occurs in fungal-type vacuole membrane; has input arginine) PMID:32776922

Further genes annotated to more specific terms (1):
AVT1

GO term: basic amino acid transmembrane import into vacuole
The directed movement of basic amino acids into the vacuole across the vacuolar membrane.
Identifier: GO:0034490
Parent terms: is a amino acid transmembrane import into vacuole; is a basic amino acid transmembrane transport
Child terms with annotated genes: L-histidine transmembrane import into vacuole (2); L-lysine transmembrane import into vacuole (2)
